Organism: Arabidopsis thaliana
Source: AGRIS AtRegNet

Confirmed direct targets, PMID 25533953 (20):
- 4CL1 (4-coumarate:CoA ligase 1)
- CYP98A3 (cytochrome P450, family 98, subfamily A, polypeptide 3)
- MYB83 (myb domain protein 83)
- AT5G60720 (electron transporter, putative (Protein of unknown function, DUF547))
- AT4G27435 (fiber (DUF1218))
- CESA4 (cellulose synthase A4)
- PHV (Homeobox-leucine zipper family protein / lipid-binding START domain-containing protein)
- ATCAD4 (GroES-like zinc-binding alcohol dehydrogenase family protein)
- GUT2 (Exostosin family protein)
- PHB (Homeobox-leucine zipper family protein / lipid-binding START domain-containing protein)
- VND7 (vascular related NAC-domain protein 7)
- IRX6 (COBRA-like extracellular glycosyl-phosphatidyl inositol-anchored protein family)
- BGLU46 (beta glucosidase 46)
- IRX9 (Nucleotide-diphospho-sugar transferases superfamily protein)
- MYB46 (myb domain protein 46)
- HCT (hydroxycinnamoyl-CoA shikimate/quinate hydroxycinnamoyl transferase)
- NAC101 (NAC-domain protein 101)
- REV (Homeobox-leucine zipper family protein / lipid-binding START domain-containing protein)
- CCoAOMT1 (S-adenosyl-L-methionine-dependent methyltransferases superfamily protein)
- KNAT7 (homeobox knotted-like protein)

Transcription factor: DDF1 (AT1G12610)
